# Usher syndrome type 1G

Organism: Homo sapiens
Source: Rat Genome Database disease ontology annotations
Evidence codes: EXP inferred from experiment; IAGP association of genotype and phenotype; ISS sequence or structural similarity

An Usher syndrome type 1 that has material basis in caused by homozygous or compound heterozygous mutation in the USH1G gene on chromosome 17q25.

Genes annotated directly (2):
- PCDH15 (protocadherin related 15): IAGP from ClinVar PMID:12588794
- USH1G (USH1 protein network component sans): EXP from CTD; IAGP from ClinVar; IAGP from OMIM; 10 more

Identifier: DOID:0110834
Synonyms: USH1G; Usher syndrome type IG
Parent terms: is a Usher syndrome type 1
